microRNA set: protein binding bridging
Species: Mus musculus
Database: miEAA, miRPathDB GO Molecular function mature

microRNAs (2):
- mmu-miR-291a-5p
- mmu-miR-291b-5p
